Transcription factor: RAG1 (recombination activating 1)
Species: Homo sapiens
Database: ChEA3 tissue library, prostate
Content: genes co-expressed with the factor in samples of this tissue

Co-expressed genes (300):
KCNA4, GVINP2, HMGB4, RP11-309P22.1, SLC25A18P1, OR5G1P, RP11-170L9.1, AC090625.1, RP11-959F10.5, RP11-959F10.4, OR2W5, OR52A5, AC026185.1, OR52J3, RP11-293B7.1, RP11-20E23.1, FSHB, ART1, FXYD6P2, OR14I1, OR52I2, CCND2P1, SLC22A6, SNRPCP14, RP4-562D20.2,
OR5P2, C11orf40, SNRPGP5, RP11-146F11.2, HSPD1P14, AC104297.1, OR14K1, OR52K2, RP11-467I20.5, RP11-377K22.2, RP11-809N8.6, RPS12P18, CALCP, NMNAT1P2, RP11-330C7.4, RP11-244H18.4, RP11-179H18.8, AP006294.2, TOMM22P5, OR51I1, FMO7P, RP11-807H22.5, OR2T29, RP11-51E20.1, CROCCP5,
FMO6P, VPS26AP1, RP11-882I15.1, OR2T5, RP4-635A23.4, MTND6P14, RP11-526K21.2, MROH9, ZNF101P1, HNRNPA3P1, RP11-19N8.3, RP1-102G20.2, OR2G6, AC079781.7, OR5G5P, OR2AT2P, RP11-263C24.3, OR7E117P, APOBEC4, RP11-510N19.2, RP11-144G6.13, MTND5P20, KRT8P51, RP11-490D19.8, SNRPGP19,
RP11-448N3.1, RP11-549L6.2, RP11-293G6__B.8, TPT1P10, RP11-457D20.2, OR5P1P, GLRX3P2, ALDH7A1P4, RP11-666A1.4, HMGN1P30, SAR1AP3, OR52J1P, AP000438.4, OR52W1, RP11-214N16.2, MTND1P34, METTL15P3, AL022345.11, CYCSP28, SLC22A24, OR7E33P, NDUFA8P1, OR2AS1P, RP3-452M16.1, OR52J2P,
RP11-613F22.6, RP11-438N5.4, ARL6IP1P3, RP11-91P24.3, RP11-467I20.4, BANF1P2, RP11-697H9.5, MTCO2P23, RPL36AP55, RP11-241I20.1, RP11-613F22.7, PPP1R1AP1, BNIP3P33, GSTO3P, SLC1A2, OR2T35, OR11L1, RP11-160H12.3, RP5-884C9.3, RP11-119F7.3, RP11-248J23.7, OR4G11P, CTD-2218G20.1, OR5B21, RP11-301M17.2,
RP11-338O1.3, RP11-208P4.1, HMGN2P32, RPS24P14, SLC22A8, RP11-349G13.1, SDHCP2, RPS3AP40, LIPN, MTCO3P42, AMD1P1, THEM7P, OR2G3, AC092106.2, H3P36, RP4-635A23.3, IGKV1OR10-1, RP5-1092L12.2, RP11-348H3.4, CACYBPP1, CD46P1, TRMT112P6, RPL23AP22, OR52A4P, FAM204BP,
RP11-310E22.6, OR7E15P, EIF4A1P8, HNRNPFP1, MS4A18, SFR1P1, RP11-421K23.1, OSTCP5, RAB42P1, RNFT1P2, RP11-326C3.16, RPL22P11, RP11-432I13.6, OR10A5, AC009237.10, NRBF2P4, RP11-707G14.8, RP11-114G11.3, RPL12P31, RPS27P1, NODAL, RP11-312J18.3, CNN3P1, RPS20P5, SFTPA1,
TOP1P1, LINC00328-2P, RP11-395G17.1, YY1P1, RP11-193H5.7, KCNK18, LRRC18, NEBL, IFIT6P, AKR1B1P2, RPS7P9, HMGN2P13, TSHB, EIF4A2P2, OR52M1, RBMXL2, NUTF2P5, MTCO1P48, THAP12P2, RP11-345I18.1, HSD3BP1, AP000857.2, MTND1P27, AC009506.2, GS1-124K5.7,
MS4A6E, RPS3AP30, PHACTR2P1, RP11-397P13.7, RP11-611O2.2, SF3A3P1, COX6CP15, AC018463.4, RP11-452K12.6, HMGB1P7, MTATP8P1, MRPL35P2, RP4-675G8.3, OR5P4P, PSMC1P12, SNX18P25, RP11-460B17.1, PPIAP30, RP11-1021O19.2, SNX18P10, RP11-235D19.4, PTGES3P4, CTD-2384B9.1, RAC1P7, RPL39P26,
CLEC4G, DEFB108B, OR2G2, RGS1, MTND2P16, AKR1C7P, MC5R, CYCSP34, LDHAL6FP, PFN1P12, MTND3P22, CFL1P2, RP11-730A19.9, AC024067.1, GCSAML, MRPS10P1, OR52E2, GLULP4, RP5-901A4.4, YPEL5P2, RP11-317F20.2, FREY1, PPIAP32, TDRD5, RP11-255B23.1,
RP4-640E24.1, MTCO3P39, OR51G1, CDC42P1, RP1-209B5.2, RP11-585F1.8, OR5P3, TCHHL1, PCGF7P, RP11-131K17.1, OR51R1P, HNRNPA3P9, PDSS1P1, RP11-129O7.2, RP11-570G20.1, OR51J1, AP002381.2, THAP12P7, RP11-809N8.5, SSX13P, RP11-732A19.1, RP11-288C17.1, RP11-302K17.3, DDX10P1, RP11-640M9.4,
CTB-1144G6.5, RP11-568K15.2, ATP6V1G1P4, CHRNA10, OR1C1, RP11-560B16.5, RP11-399K21.5, RP11-797J4.1, OR14A2, MS4A12, RP11-167N4.4, OR51H1, OR5G3, RP11-541M12.3, RP11-504G3.4, RP11-183E9.2, RPL34P22, AC016292.3, ACCSL, RP11-472I20.6, ST13P20, PPIAP23, C4BPAP2, SERBP1P5, MTCO2P2
